Organism: Homo sapiens
Source: Harmonizome dataset GeneSigDB Published Gene Signatures
Set type: PubMedID
Association: gene-PubMedID associations by PubMedID of publication reporting gene signature
Measurement: association by data aggregation

Genes (131):
ABCA1 ABCD2 ABHD5 ACSL1 ACTA2 ADSS1 ALDH3A1 ANGPTL4 ANK3 APBB1IP ATF3 BAG3 BAIAP2 BCKDHB BTG2 C3 CAPRIN2 CD1D CD47 CD68 CHORDC1 CLU CRABP2 CRYAB CXCL1
CXCL5 CYB5R1 DBP DCN DDIT3 DMC1 DNAJB1 DNAJB2 DNAJB9 DUSP1 DYNLT2 ECHS1 EIF1AX ELMOD3 ELOVL6 EREG FGF7 FHL2 FOS FOXF2 FOXG1 GADD45B GADD45G GCH1 GIPC2
GLA GLRX GML GPCPD1 GREM2 GSDME H2BC4 H3C1 H3C3 HBEGF HGF HGSNAT HIPK1 HMGCR HMOX1 HP HSPA1A HSPA1B HSPH1 HTATIP2 ID2 ID3 IER2 IFI16 IFRD1
IGF2 JUNB KLF4 KNG1 LCN2 LPGAT1 LPL LSS LYZ MAFK MKNK2 MVD NGF NR1D1 NR2F6 NRP1 NSDHL NUS1 NXPH2 ORM1 PEA15 PER2 PIM1 PLAT PLAUR
POSTN PPARG PPP1R15A PRNP PROCR PTX3 RASL11B RDH11 RGS16 RGS2 RNH1 RRAD S100A3 S100A8 SAA3P SAT1 SERPINB2 SERPINI1 SH3GL3 SLFN12L SSR1 TGM3 TMEM45A TNFAIP6 TOM1L1
TRIB3 USP36 VCAN WWC1 XDH ZFAND2A

Gene set: 15985538-TableS1
Study: PMID:15985538
Link: http://genesigdb.org/genesigdb/signaturedetail.jsp?signatureId=15985538-TableS1
